Organism: Homo sapiens
Source: HGNC gene groups

Members (2):
- EDNRA (endothelin receptor type A)
- EDNRB (endothelin receptor type B)

Gene group: Endothelin receptors (EDNR)
References: PMID:19174480.
Identifier: HGNC group 225
Parent terms: subgroup of Peptide receptors
